Disease: Neurofibromatosis 2
Species: Homo sapiens
Database: DisGeNET, all sources
UMLS: C0027832
Class: Neoplastic Process

Score 0.3 or more (1):
- NF2 (NF2, moesin-ezrin-radixin like (MERLIN) tumor suppressor)

Score 0.1 to 0.3 (3):
- NF1 (neurofibromin 1)
- SMARCB1 (SWI/SNF related BAF chromatin remodeling complex subunit B1)
- LZTR1 (leucine zipper like post translational regulator 1)

Score below 0.1, mostly text-mined (123):
EZR, ACTB, CDKN2A, RAC1, VEGFA, BAP1, NEFH, PAK1, TP53, YAP1, EPB41L3, CD44, COX8A, CTNNB1, DNMT1, ETV5, MDM2, MSN, PGR, PIK3CA, PTGS2, CXCR4, MIB1, TCHP, MIR296,
AREG, BCL2, BCR, BRCA1, CAPN5, CRYBB2, CRYBB3, CCN2, CYP19A1, DNMT3A, ATN1, EGF, EGFR, ELF4, ENG, EPHA1, EPO, ERBB2, ESR1, FASN, FLT1, MTOR, HARS1, HTC2, CCN1,
IGLV@, IL1B, IL10, KDR, LIF, LIMK1, LIMK2, LRP6, MEFV, MEN1, MKI67, MN1, MTAP, MT-CO2, NEDD8, NHS, PEBP1, SERPINE1, PIK3CB, PIK3CD, PIK3CG, PLAT, PLG, PRKAR1A, MAP2K1,
MAP2K2, PTGDS, PTPRJ, PXN, RDX, SEMA3F, SRSF5, SGK1, SMARCE1, SMS, SRC, SST, STAT3, SYK, TAFAZZIN, TIMP3, VHL, VTN, TEAD2, EIF3C, SOCS2, HGS, MSC, DCAF1, PDLIM5,
POSTN, RASSF1, MORC2, SIRT2, WWC1, CABIN1, CADM1, IL17RA, LATS2, AGO2, BIN2, FBLIM1, SLC17A6, GOPC, SAV1, AJUBA, SHANK3, BMS1P20, RSS, AMOT, MIR152, IGLL5, MTCO2P12
